# (R)-3-amino-2-methylpropionate:pyruvate transaminase activity

Organism: Sus scrofa
Source: Gene Ontology annotations
Aspect: molecular function
Evidence codes: IEA electronic annotation

Catalysis of the reaction: (R)-3-amino-2-methylpropanoate + pyruvate = 2-methyl-3-oxopropanoate + L-alanine.

Genes annotated directly (1):
- AGXT2 (alanine--glyoxylate aminotransferase 2): enables, IEA

Identifier: GO:0047305
Synonyms: (R)-3-amino-2-methylpropanoate aminotransferase activity; (R)-3-amino-2-methylpropanoate transaminase activity; (R)-3-amino-2-methylpropionate transaminase activity; (R)-3-amino-2-methylpropionate-pyruvate aminotransferase activity; (R)-3-amino-2-methylpropionate-pyruvate transaminase activity
Parent terms: is a transaminase activity
